Organism: Dictyostelium discoideum
Source: Gene Ontology annotations
Aspect: biological process
Evidence codes: IBA biological aspect of ancestor; IEA electronic annotation

Genes annotated directly (4):
- DDB_G0267588 (hypothetical protein): involved in, IBA; IEA
- DDB_G0277537 (phosphatidylinositol 4-kinase): involved in, IEA; IBA
- DDB_G0286479 (phosphatidylinositol 4-kinase): involved in, IEA; IBA
- pikD (phosphatidylinositol 4-kinase): involved in, IEA; IBA

Genes annotated directly: involved in, IEA (8):
DDB_G0280813, pikA, pikB, pikC, pikE, pikF, pikG, pikH

Genes annotated directly: involved in, IBA (12):
- DDB_G0272638 (phosphatidylinositol-4-phosphate 5-kinase family protein)
- DDB_G0274067 (phosphatidylinositol-4-phosphate 5-kinase family protein)
- DDB_G0280377 (hypothetical protein)
- DDB_G0282939 (hypothetical protein)
- DDB_G0283863 (hypothetical protein)
- DDB_G0286115 (phosphatidylinositol-4-phosphate 5-kinase family protein)
- DDB_G0291370 (phosphatidylinositol 3-kinase-related protein kinase)
- DDB_G0292190 (hypothetical protein)
- I6KA (inositol phosphate kinase)
- pip5k3 (1-phosphatidylinositol-3-phosphate 5-kinase)
- PIPkinA (ankyrin repeat-containing protein)
- rpkA (G-protein-coupled receptor family protein)

Further genes annotated to more specific terms (3):
DDB_G0281427, DDB_G0283825, DDB_G0288175

GO term: phosphatidylinositol phosphate biosynthetic process
The chemical reactions and pathways resulting in the formation of phosphatidylinositol phosphate.
Identifier: GO:0046854
Synonyms: phosphatidylinositol phosphate biosynthesis; PIP biosynthesis; PtdInsP biosynthesis
Parent terms: is a glycerophospholipid biosynthetic process
Child terms with annotated genes: phosphatidylinositol-3-phosphate biosynthetic process (11); 1-phosphatidyl-1D-myo-inositol 4,5-bisphosphate biosynthetic process (1)
